Organism: Caenorhabditis elegans
Source: Alliance of Genome Resources disease annotations
Evidence codes: IEA electronic annotation

Associated genes (14):
- avr-14 (Ig-like domain-containing protein;Neurotransmitter-gated ion-channel ligand-binding domain-containing protein): implicated via orthology, IEA based on GLRA2 (Hsa)
- avr-15 (Ig-like domain-containing protein;Neurotransmitter-gated ion-channel transmembrane domain-containing protein): implicated via orthology, IEA based on GLRA2 (Hsa)
- glc-1 (Glutamate-gated chloride channel alpha): implicated via orthology, IEA based on GLRA2 (Hsa)
- glc-2 (Glutamate-gated chloride channel subunit beta): implicated via orthology, IEA based on GLRA2 (Hsa)
- glc-3 (Ig-like domain-containing protein): implicated via orthology, IEA based on GLRA2 (Hsa)
- glc-4 (Glutamate-gated ChLoride channel): implicated via orthology, IEA based on GLRA2 (Hsa)
- lgc-39 (Ligand-Gated ion Channel): implicated via orthology, IEA based on GLRA2 (Hsa)
- lgc-41 (Ligand-Gated ion Channel): implicated via orthology, IEA based on GLRA2 (Hsa)
- lgc-42 (Ligand-Gated ion Channel): implicated via orthology, IEA based on GLRA2 (Hsa)
- lgc-51 (Ligand-Gated ion Channel): implicated via orthology, IEA based on GLRA2 (Hsa)
- lgc-52 (Ligand-gated ion channel 50): implicated via orthology, IEA based on GLRA2 (Hsa)
- lgc-55 (Ligand-Gated ion Channel): implicated via orthology, IEA based on GLRA2 (Hsa)
- lgc-57 (Glycine receptor subunit beta-type 4): implicated via orthology, IEA based on GLRA2 (Hsa)
- lgc-58 (Ligand-Gated ion Channel): implicated via orthology, IEA based on GLRA2 (Hsa)

Disease: syndromic X-linked intellectual disability Pilorge type
A syndromic X-linked intellectual disability characterized by global developmental delay with variably impaired intellectual development, speech delay, and behavioral abnormalities including autism spectrum disorder that has material basis in heterozygous or hemizygous mutation in the GLRA2 gene on chromosome Xp22.
Identifier: DOID:0070422
Synonyms: MRXSP; syndromic X-linked intellectual developmental disorder, Pilorge type
Parent terms: is a syndromic X-linked intellectual disability
